Organism: Homo sapiens
Source: TFLink, small- and large-scale evidence (part 1 of 2)

Targets (5110):
RPS19, EVI5L, MAN1B1, HMCN1, ZNF584, PRKN, ACSL1, IFNGR1, MRPS18C, GRK1, NOBOX, RTF2, PPIA, PLD3, RIBC1, KPNA6, ATRNL1, ARMH4, IL23R, TENT5B, SCRN1, ODAD4, FAM76A, BKGD, SDC1,
ZNF37A, ERH, TRIM37, EPB41L5, LSM11, HNRNPK, FAM187B, ALG8, ZNF442, DEDD2, WDR45B, DMTF1, WASHC4, RPL23, ABCA1, SLC26A1, FANCG, SPATA19, TBPL1, POLL, INSIG1, URB1, SMARCAL1, CDC50A, TBC1D32,
STUM, PET117, ANKRD46, LRP2BP, E2F4, POLG, TRIT1, TMEM248, KTN1, SNAPC1, RSBN1L, ARNT, SELENOH, CCNT1, MED25, LMAN2, NCBP1, GSTA4, ABI1, PRPF18, MGME1, ARID1A, SRRM4, PUS7L, ZFYVE26,
RNF130, LRRC4B, CACNA1A, RCOR3, SLC15A3, MYL11, ATG4C, NSA2, ZNF670, MAN1C1, TFR2, TEX47, RANBP3, RAD23B, DBI, CUL2, GTF2H3, WWC2, QRSL1, ARFIP2, EEF1AKMT4, TMEM60, OGFOD1, SRRD, CENPC,
FZR1, FASTKD1, MTIF2, ZNF799, ITPKC, PPP1R21, ZNF10, AIFM1, LUZP1, EIF2B1, PSMB6, PHOSPHO2, AQP8, SAMTOR, ARAP3, ZBTB7B, ZNF789, SP7, PRMT9, POLE2, CCDC61, RBM10, HEMK2, GLIPR1L2, TRPC4AP,
RPL27, PSPH, EIF5B, SLC1A1, TRIM2, MLH1, BRD8, ADARB2, GPATCH3, PPP1R12C, NEIL3, FBXO5, YARS2, PSME4, IQCC, ANKRD55, DIMT1, TBP, JMJD1C, E2F7, TRAPPC2, ITGB3BP, TIAL1, NBR1, ZC3H6,
PRR12, PRKCSH, GLB1L, CCDC97, CC2D2B, TOX2, PAQR4, HEATR1, SLTM, KIF20A, TICAM2, NUFIP1, DPY19L3, VPS35, DIP2A, PRKAB2, KRI1, LCA5L, ERCC4, C6orf62, METTL5, C12orf60, EMC1, MOGS, ART5,
M6PR, MARS2, B3GALNT2, GADD45B, ZNF221, CDC37, OTOF, CFAP210, WDR48, NEUROG2, ADGRA3, GANC, BCAS3, CDK20, ABCD2, DYRK1B, RGS2, MAX, CCDC121, AIP, MZT2A, DDX10, SECISBP2, ZNF654, FAM229B,
POLD3, NABP2, SOX12, TSC22D4, NT5C3A, METTL4, FLYWCH1, ERICH6B, STK40, PDE8B, CSTF2T, OXSR1, ARHGAP26, TTLL4, RBM25, ORAI1, RAB7A, MAF1, PIGP, TRMT112, SAMD4B, PDSS2, DCPH1, FZD8, TUBG1,
PFN4, TCTN1, FDXR, OAZ1, CECR2, PMAIP1, TOMM34, GCLM, TASOR2, TBC1D22A, APOO, MGAT3, SERPINE1, HDGFL2, SIK3, RANBP2, OR7C2, ORC6, AP3B1, OIP5, CCDC171, FAM162A, NOP10, DYNLRB1, DR1,
ZNF33B, ORC1, TTI1, COA8, COX14, FRA10AC1, MIP, ELP6, DPF3, GNAI1, DNAJB4, PPP2CA, ZBTB6, AURKA, SNAP25, KCTD7, PIGY, NPR1, PLEKHH1, ZDHHC5, OTULINL, HERC1, REXO5, POMK, KCNAB1,
BTF3, FRS3, UQCC4, C1GALT1C1, PIK3R3, LYPLAL1, NAA30, BLOC1S4, NUTM1, NDUFS4, RBBP9, TYW5, RABGAP1, ZBTB37, SERPINA9, POC1B, UVSSA, OSGEP, SWSAP1, PRPF39, MRPS2, PENK, SMG9, MED11, CDK2AP1,
KLHL18, DCAF8, MMRN1, CC2D1A, DYNC1H1, CIPC, CDK19, ATG14, BRIX1, HPS4, ALG5, FAM110C, MAML1, OTUD1, NIPSNAP2, WHAMM, TM2D2, ANKHD1, TNIK, CALU, NBEAL1, CSNK1G3, KBTBD4, VPS4A, ZFP69B,
DCAF16, MMS22L, DAD1, SRSF6, CHERP, MED19, ZFYVE28, DCTPP1, AKAP6, BCCIP, THAP4, ELMOD2, CLSPN, SEC16B, MUTYH, ODC1, RAB2B, RAB27B, PIGA, HDAC4, RPL5, SF3B1, FOXO3, IPO4, FOLR3,
BCO2, PDS5A, CAPN7, TMEM256-PLSCR3, TLN1, EWSR1, SLC25A40, IGF2BP1, TTC4, TTC9C, FTSJ1, SMCR8, PIP4P1, ERV3-1, EXD3, SEPTIN7, ABITRAM, CCSER2, CALR, ALDH1A1, ANKRD10, MAP9, PCYOX1L, NR2C1, ZNF860,
RCAN1, CFAP96, HNRNPR, NEGR1, SIPA1L3, IGHMBP2, MICOS10-NBL1, BLOC1S2, MTHFS, CADPS, PDGFD, EIF6, APC, ANKRD31, ARID2, FBH1, AIDA, IFTAP, ZNF579, MTBP, NFASC, PRUNE2, DEPTOR, HNRNPD, CRKL,
LRRC27, GTF2F2, ALG14, RSPH4A, MPV17L2, IDH1, CENPI, PAAF1, RIF1, MRPL4, PVALEF, SERTAD2, SNX11, CAMK2N1, C19orf48P, ARID5B, IRF9, NPHP1, SPATA16, TOP2B, PPIB, BET1, SYVN1, IL4I1, TBC1D9,
DCAF17, KATNBL1, MICU2, JAM3, DNTTIP1, ARSJ, CCDC88A, ZNF254, TBCE, APBA3, MTMR4, TRMT1L, HDAC3, PIK3C2A, CLCN6, FHOD1, ZNF337, HEATR5A, HAX1, PLPBP, ALG11, DNAL1, CCDC146, RBM4B, MTPN,
H2BC11, LAMP1, ATP5MK, FAM114A2, TOMM5, LTO1, SOST, DDX19A, TECPR1, RPLP1, SHC1, KIF16B, RPS27, SNRPE, CNPY4, NDUFA11, TOP6BL, TSC22D1, VAC14, EIF3D, CEP350, SPAG16, PNRC1, EDEM3, DMXL2,
ZBTB33, CDC26, ARPC1A, LYRM2, LMBR1L, SYNJ1, H2BC21, ZC2HC1C, E4F1, ATRN, LIN54, PLCXD2, CPSF7, TACR3, BTRC, XRN2, TIPIN, ENDOV, PPP1R8, C1orf174, NDRG3, PDIA4, ZKSCAN1, DPM3, GALK2,
DNAI7, EFCAB11, MRPL47, GNB1L, FGF17, DOK6, DESI2, TMEM65, CHCHD4, RNF168, DLST, CD28, CFAP97, NOCT, SLC35F2, STK17A, CCDC43, SERBP1, HINFP, WBP4, KNL1, SCGB3A2, MNAT1, TMEM67, CEP44,
ZNF668, ATF7, GDF5, OAZ2, REXO4, DOLPP1, MCAT, MCM10, NUS1, VTI1A, ZNF382, TMEM245, RTKN2, UBE2V2, CTNND2, ZNF713, PGBD4, XYLT2, BLOC1S5, SOCS4, MESP2, CPAP, UQCC6, TMEM87A, FBXO38,
CHN1, RASAL2, ABTB2, MYMX, FDX2, GXYLT1, ROCK1, ARL14EP, ZNF830, NUDT5, CDKL3, ARRB2, NUDCD2, AGBL3, SUMO1, TMEM52, H2AC11, YPEL5, DHRS13, NACAD, BRMS1L, COG8, RANBP17, CENPP, SHLD2,
KLHL20, ADRA2B, TSPAN11, NOL11, RPS12, SLC25A33, ZNF624, SAFB, CFAP184, POC5, RAP1GDS1, RIOK2, TOMM6, DUSP11, MARCHF5, C6orf58, REST, DAAM1, PRKAA1, CNNM2, R3HDM2, EYA3, ZNF354C, NUP62, URI1,
PEX11B, SRGAP3, ID1, TRIM35, TBC1D13, PCNX2, SUMO4, PCDHB2, IQCJ, USP21, CPSF6, GPBP1, TSNAXIP1, FUNDC1, FGD4, MRGPRX2, GTF2H1, SYT4, RALGPS1, ZNF487, CCND1, UBQLN1, SPATA13, SAC3D1, ARPC2,
TFIP11, ZNF524, CCNL2, ZFYVE16, UROS, LMF2, SRF, APOBEC3D, ERGIC3, ACSL3, MBTPS1, PNN, HIRA, CFAP20, XRCC2, GLE1, GTF2F1, NUP153, CYP46A1, WNK1, ZNHIT2, ZNF689, DHX40, CADM1, CADM2,
VAMP1, RPS6, TBC1D10B, TBCC, GOLGA5, DNAJC25-GNG10, POU2F1, HSPA9, AJUBA, MOCS3, MON2, RSF1, CLIP1, RIDA, NHP2, RTN4IP1, ZNF710, TSNAX, BICD2, GAPT, NOPCHAP1, COQ10B, CBFA2T3, ATP6V1D, ANKRD39,
JOSD2, CEP135, HACD2, ZKSCAN5, TMEM80, BLVRB, KIFBP, PLEKHA8, DDA1, CDC25A, CAPN10, TIPRL, ZZEF1, PEX26, AHCTF1, RFX3, SLC25A27, ALG6, TYSND1, SETD3, FBXO15, RFPL2, ZNF250, AASS, TUT7,
LIN37, LHFPL7, ZFYVE27, C2orf69, TMEM39A, XPR1, RBM23, NDUFAF1, SPCS2, RDH14, ADISSP, SORBS2, BBOF1, EME1, FJX1, NUP88, PARP2, AEBP2, FERD3L, GPX4, RND2, FUBP1, KCNC4, PIGL, JUN,
IBA57, LONP1, HUS1, AKAP12, EIF2D, USP48, KIF4A, PRDM10, TTC13, TDP2, BLOC1S3, TOMM22, PRKAB1, MLF1, CC2D1B, DDX39A, MRFAP1L1, ZNF449, FAM168A, ZNF214, NAPG, PYROXD2, DCLRE1B, P4HB, PSMG1,
INO80C, RAB3C, CLPX, CITED2, SDHAF1, EHD4, SLC11A1, SPATA1, TAF5, NME5, IER3IP1, TTF1, RPL11, NARF, GANAB, SMYD2, ADAP2, EPRS1, FAM218A, CEP295NL, NDUFS6, ARHGAP19, ARMC7, FAM187A, HSPH1,
TEKT1, TFDP2, COX16, H2AC20, CCDC8, CDKL2, ZNF174, SYAP1, ZNF345, ZNF582, RWDD1, FBXO45, MIB2, INVS, FITM2, EIF4G3, RAB21, NOL7, RNMT, TCTN3, RNF41, CYREN, SP1, MLEC, IPO11,
COP1, AMER2, EMC7, HIKESHI, UBAP1, COMMD8, DGCR8, ITFG2, CES2, MRPL57, TAOK2, PRR14, KCNJ12, PCCA, PREB, CUL5, NDUFA7, SMLR1, CNBD2, CDK8, C16orf46, RRM2, TIGD4, LHFPL3, LRRC18,
PSMA4, PCMTD1, KATNIP, SNX3, NMT1, WIPI2, ARIH1, VPS18, ZNF613, SNAPC3, RMND1, ZNF484, MCM6, RPL35, RAB3GAP2, FBXO46, SMAP1, TPGS1, SLC25A36, CD300LG, SPECC1L, PPIL4, ORMDL3, POLR3H, ANKRD13C,
FBXL12, GLB1L3, TSLIG3C, ASXL3, INTS4, PKNOX2, PIK3R4, LEO1, C5orf22, THAP5, CCNK, GSPT1, DHDDS, PLAA, MED29, CAPS2, STARD3NL, ANGEL2, DDX21, GRSF1, QTRT1, SART3, KTI12, SORD, HMGN4,
MRPL49, LMAN2L, RPP14, ZMAT5, TGFB2, RBIS, ZNF608, SYT7, YTHDC2, TTC33, TAF6L, ARID4A, FLT3LG, TSC22D2, CACNG7, PARD6B, MARCHF6, PEX1, ARMH3, AGPAT5, FAM111A, ZNF44, MAMDC4, MTTP, CHMP4B,
BAHCC1, XPC, ADGRB2, PPP4R2, COPS3, CABYR, UBE2B, SRSF3, FCHO2, MDN1, RCHY1, DRC9, NRN1, CADPS2, ARHGDIA, PTGES3L, INO80, ZNF768, MBTPS2, PPIL3, SYPL1, GNG5, PLK2, U2SURP, RAD52,
SNX5, MRPL51, NOVA1, UVRAG, KIF18A, CBFB, SRSF10, TUBG2, ACOX3, PSMA5, PHF5A, FKTN, PCF11, ZNF644, KIF1B, PAIP2B, NGLY1, GGH, DEDD, REEP4, RRS1, ATG10, NDUFA1, MRPS28, TYMS,
ATP8A1, ATP6V0C, CDKN2B, MNT, TMEM135, ZNF43, PRKD2, CFAP126, SNF8, LRP3, CHMP1B, MPHOSPH8, DPY30, SLC19A2, ZNF571, RGL1, MAP3K3, TULP2, MKKS, ARHGEF37, RSPH14, PHGDH, GSTCD, BRCA1, MMADHC,
RAD51AP2, EIF4EBP2, VPS29, C1QTNF6, PRMT7, TMED7, MAPK8, IFT38, ERI3, C2orf92, HLCS, ZSWIM8, AADACL3, EPB41L4A, KBTBD3, H2AZ1, GTF2I, BZW2, ATP7B, NGDN, CEP95, NLRC4, PPP1CB, KMT2E, SLK,
PRRC2C, UBE2T, LPIN3, TM9SF4, AP4E1, PLEKHA4, CIRSR, SRSF9, PEX39, OR5A2, ARL6IP5, TRIOBP, KANSL2, TMCC2, USF3, SFRP2, AP3M2, FSIP1, ELP2, AKAP8, DCP2, STRN3, NTHL1, MANBAL, DPF2,
CUL7, LRRC17, RSL1D1, ADPRM, CFAP298-TCP10L, TP53BP2, DHODH, RMI1, KRABD2, SNX25, NICN1, TCAIM, GUCD1, PHF6, STXBP1, SDE2, PGM2, HNRNPU, RNF44, TMED4, TRAPPC12, STARD7, ZNF609, MGAT2, PUM1,
PNPT1, PPOX, PINX1, NIT1, CDKL5, JAG1, ECHDC2, PPP3R1, WWOX, MED24, SLC2A13, BECN1, SLC38A6, EP300, VXN, INTS13, CCT7, VMAC, LSG1, ASXL2, PI16, SKA3, BOD1, RGS5, ZNF428,
USO1, CD164, KMT5A, TRAPPC13, TMEM102, USP9X, ZNF526, CYLD, FUS, PABIR1, PPWD1, CCDC28A-AS1, GEN1, SFT2D1, ZNF74, ARMC9, CEP250, IGF2BP2, RNF19B, TERF2IP, NUDT6, KIF11, PLPP1, SCN9A, TRMT61B,
GOLIM4, RINT1, USP30, MIA3, FBXW9, UBA6, VAPA, TFB2M, PLEKHH2, RGS9BP, DNAJC17, CPNE1, PHLPP1, ZNF827, PCIF1, CRBN, ZNF625, MTHFD2, VEZF1, NUP50, PMIS2, SEMA6A, DNAAF10, ANKRD42, RIPOR2,
RAB5A, PPP1R7, CHCHD6, ADAM29, TMEM231, ERLEC1, SESN1, SERPINB10, IFT56, B4GALT6, SOS2, COX15, CLASP2, ZNF319, CHURC1, EIF2S1, SSH2, APOE, THNSL1, SCLT1, SCAF8, ARHGAP33, DDX18, GTPBP2, ADORA2A,
KDM1A, TMPO, HP1BP3, ZNF473, RAP2A, LMO4, TATDN3, OR51S1, TMEM186, ALDH16A1, CDS2, DHX35, LZTS3, GCSH, DPH3, RPS20, TMEM126B, KIF21A, SEM1, GGCX, TTC21B, PLK3, SH2B1, DCTN1, RER1,
SLC25A38, NEUROD4, CFAP251, TRIM32, POFUT4, HAGH, KLRC1, NCBP2AS2, KATNB1, CIBAR1, STX12, TAF13, AQP3, ATRIP, SGTB, CEP112, DLGAP5, PIM1, RBMXL1, ARL5A, SRSF7, VPS13C, ZBTB32, CBX5, RARS1,
VASH2, RABGGTB, TARS2, CIP2A, NKX3-2, EMC9, SOHLH2, SPRY1, THTPA, WDR5B, ZNF24, ARPC3, H2BC26, DOP1A, CTTNBP2, ZNF26, CSRNP2, GAN, BSDC1, SNRPB2, CDKN1A, ZNF684, TIMM17A, TYK2, PLSCR5,
CHPF, SPHK1, ST8SIA4, AGAP3, LYPD5, DBNDD1, TADA1, EMC2, TMEM68, ERI2, PTK2B, MRPL15, KDM8, ORMDL1, SLC25A32, UBL3, SPEF2, NUDCD1, CNGA4, SNX27, PCYT1B, SLC7A11, JRKL, ZNF354A, PSMB5,
CHTOP, ZNF384, POLR3GL, ANKRD24, GSTK1, PDCL, TOR1A, PSMD7, BIVM, TBC1D2, UMAD1, GRWD1, DNAJC27, CDK4, FUZ, MRPL39, ATG3, NTMT2, MAGOHB, CARF, DENND4A, KIF23, RAB1B, MRE11, ACTR1A,
EFTUD2, PATL1, TBC1D17, ZBTB40, C17orf75, KHDC4, RAD54L, SAYSD1, WFS1, PFDN4, ABHD11, CLPP, ACTR8, ACO2, PFDN1, TMEM181, AFG3L2, TNKS2, RERGL, IRAK4, DNAI4, LCMT2, EIF2S2, SMIM2, DIDO1,
SELENOK, ZNF438, MAML2, SEC23IP, TTLL3, TRIM33, PNKD, ATP5F1B, TMEM160, C8orf58, YIF1A, COMMD2, IBTK, ACOT13, AKR1E2, FARP2, ANKRD13C-DT, ECI2, RFXAP, ZBED4, TTC31, ATP11B, CLTA, XPO1, STAG1,
YIPF3, P4HA1, ANKRD37, PUS1, SPAG8, CTH, EML3, CRIPAK, SARNP, CCDC148, BORCS7, POLR2B, RFC1, TLE3, TPRG1L, INTS14, MCOLN1, GET4, MATCAP2, FOXRED1, HADHA, MDFI, RSPH1, GNL2, CSNK1G1,
KDM4A, BRF2, VDAC2, NEUROG3, NDUFAF4, TBCCD1, EFNB2, ATP6V0E1, IKBKB, ARID3B, PPIH, ATL2, C19orf47, PTGR2, CTNNBL1, NIPAL3, CYTH2, ABHD18, UTP20, ASDURF, USP49, ATRX, DEMA1, ILF3, TBK1,
LDAH, CUEDC2, STK11IP, ST13, KIAA1143, MCU, IL27RA, SLC35B4, PRDX6, FBXO6, CCDC137, TAF2, LIPA, CFDP1, COPS7B, ZKSCAN3, SMARCAD1, SSNA1, MUL1, OMA1, ZMYM6, MBD4, JAKMIP2, CENATAC, SMC1A,
MIX23, ZNF426, MC4R, UBAC2, MYC, TTC3, EXOSC10, ZNRF2, SPRYD7, ACP6, SLC25A3, PIP5K1C, NOL8, ARPC5, CCDC13, STARD9, USP34, PEX7, CFAP36, SNRPA, KLHL7, C9orf50, VTA1, ADAM9, DNAJC11,
BRI3BP, RIPOR3, CCDC30, PCLAF, ZNF839, MCM2, COMMD9, UCP2, EPS15L1, DDX27, MDP1, SH3GL2, TSPYL4, JMJD4, HSCB, ANAPC2, CALM3, KANK1, CNOT11, ANKZF1, UBE2V1, TAS1R1, TIGD1, DYRK2, KIF22,
LIG3, CCNT2, HINT3, TOLLIP, ZNF829, MRPS25, TMX1, ZNF215, TTC29, TUFM, TPR, HACD1, ABL1, C2CD2L, BLTP1, LRWD1, MCM3, FBXO42, FBXW7, SRSF2, NCLN, SDHD, KCNMB3, HECTD4, TOM1L2,
PDCD7, SGPP1, EDRF1, ZNF14, USP24, TMEM232, ZNF749, RAB5C, ZNF284, UFSP2, DYNC1LI1, FBXL17, STX8, PALM2AKAP2, HLTF, FBXO30, BAX, NIBAN1, PTTG1, DHX33, DCTN4, MDGA2, CTU1, DPP8, GATC,
GPALPP1, MOB3B, SMARCA4, KPNA2, TAAR8, NABP1, TEX10, LCLAT1, HELQ, TLCD3B, ALG2, CSTPP1, YTHDF3, MAFG, AK7, RASA1, MAPKBP1, THADA, ZNF700, ZNF697, ZNF629, TUBA1C, ATP10D, UBC, EPHB3,
NAGLU, LYPLA1, RBM12B, C8orf74, NTPCR, CACUL1, ZNF782, BCLAF1, ZNRD2, DCAF4L1, DEPDC7, CA2, IRF2BP1, GPR39, ALCAM, MMP16, POP1, SLU7, FOXP4, CAPS, BBIP1, IFT70B, RPL14, FAM161B, PPTC7,
TTC23, MIPEP, DROSHA, LRP6, IFT57, MIMS1, VCPIP1, MANEA, CALM2, NAPB, PGAP4, ATAD3A, PYURF, NOL4, PDS5B, TMEM182, TTF2, PPM1K, MYO9B, NFE2L1, PSMD3, OFD1, FBXL4, IMPDH2, TMEM14C,
IGSF11, CCSER1, ADGRF2P, ABCA3, CDC6, GATM, PIGM, TUSC3, ZC3H11D, AP1AR, THAP10, LHPP, LYRM4, CCDC126, ICE2, NAGA, POT1, NPHS1, TRMT10A, USP18, COL9A1, ZDHHC3, ANKHD1-EIF4EBP3, RBM19, NIBAN2,
PRR5L, CCAR1, RPS10, WDR59, AAMP, PLK4, CCDC93, MORC3, ABCB6, C11orf71, CDC16, SUFU, SEC62, RAD54L2, UBA52, PIK3IP1, COMMD3-BMI1, GOLT1B, BLZF1, RRP1B, MAP4K4, RPS6KB1, SRCAP, CDH10, SGF29,
GRIN2D, UBTD1, MRPS12, CCDC169, COX5A, THAP7, API5, RECQL, ZMPSTE24, RPS6KA5, MAN1A2, RLF, NDC80, CCT8, RBM6, CRTC2, RAB6A, LEMD3, CMSS1, OXNAD1, TIMM21, ERAL1, PAFAH2, SERINC1, SAAL1,
CDK2AP2, EIF3J, AKAP9, H2BC9, ADAT2, SRFBP1, REV1, NCOA1, NFATC3, ZNF12, RGMB, METAP2, PPM1E, TUBE1, MRPL32, COL28A1, TMEM115, MCCC1, RPUSD2, NSMCE2, UAP1, AKAP11, TBC1D16, CALCOCO1, WBP11,
PARD3, ZNF30, CDKN2AIP, SKIL, MTERF3, CGRRF1, CPEB2, NR1D1, TENM4, IDI1, ZNFX1, LHX9, NAA38, FAM216A, MOB3A, THOP1, CNTRL, HSPA4, EXOC3L1, CFAP410, MANF, SBNO1, ZNF566, NCSTN, PSMA1,
VPS4B, RAD54B, SZRD1, VAMP4, PTOV1, SLC22A13, COLGALT1, TAF7, PDCD4, NDUFA2, FBXL5, GTF2E1, CNIH1, EID2, SCAMP2, RAB23, TALDO1, ARID4B, DHX8, COX5B, ZNF322, SHPRH, PBRM1, SERPINI1, WASF2,
PUS3, UBE2L6, POLN, AHCYL1, CLCN3, RALYL, ZNF230, ARHGEF18, QPCTL, GZF1, NOL6, HDIP1, ATP9A, USP40, TMED10, TIMM17B, NEK2, PIGC, RTN3, FYRD1, RRP12, BMPR1A, ZNF554, VPS37A, TSPAN15,
OCIAD1, OPA1, DYNC2H1, DSN1, TSPAN18, PHF3, SESTD1, MTA2, USH2A, CSE1L, SERINC3, MAP1B, ARHGAP22, ZNF821, CACNA1S, VWA3B, ZNF35, DBT, MTCL3, MICOS10, WDR62, PHF12, ZWINT, RBM39, ERMAP,
PURB, HMMR, CTNS, CRABP2, PAPLN, UGGT1, GTF2H5, GIN1, PTRHD1, MRM3, NR4A3, DBF4B, TFG, NOP16, ZNF281, CHCHD2, TMX2, PSMA3, IARS1, SRSF4, MFN1, EIF3M, PELI1, TOGARAM1, NCOA4,
TIMM44, ACADVL, NEK1, GATAD2B, NME2, OSTC, MMUT, TXNRD3, PFKFB1, GOSR1, ACTR1B, CDC42, GOLGA4, BLTP3A, CLCC1, STOM, RABGAP1L, SDHAF2, ERGIC2, CHMP3, TMEM258, RNF7, ZSWIM1, TIA1, ADGRG7,
CSF2RB, TMF1, DZIP3, FANCM, LRIG2, INTS7, RPS7, PIGF, TMEM234, PIKFYVE, PPIL2, C6orf52, MZT1, SNAPC5, RAB30, SCD, ZNF674, ATP5ME, TRAPPC2B, PEMT, NFS1, HINT2, DNAJC2, TINF2, LNP1,
CNPY3, ATP6V1F, ZFHX4, TBL3, UNC50, NFAT5, UQCRQ, PC, ANXA4, RNF149, YBEY, RUNDC1, DCUN1D5, TMEM70, PDCD10, XPO5, GATB, SPAST, GNG3, ZNF146, SRL, PBX4, AHI1, TNRC6A, ABHD3,
LTN1, MSMO1, OVCA2, HMGN3, TMEM184C, IPMK, TRAFD1, AFG2B, CCND2, GSTZ1, MRPS30, MDH2, TSGA10, KARS1, ENTPD7, LITAFD, ARL13B, MED14, AKNAD1, COQ4, PPME1, MAGI3, PMPCB, PPP2R5B, CASP9,
RPGR, ZDHHC9, SLC39A6, SYNGR4, MTG1, ARAP1, KAT7, TBC1D23, YBX1, ACAP2, PLXDC1, CERS5, HYKK, PMS1, ACOT8, METTL17, DEGS2, SLC25A28, UHRF1, ALS2, KIAA1191, RNF187, UBALD1, AASDH, PPP1R15B,
KIF15, EDN1, SP9, ZNF620, ADGRL2, WDR33, DTWD2, PRKCB, LYSMD1, ZC3H18, GPA33, CYP2R1, DNAJB11, YWHAQ, BAZ2B, PEX5L, SNX4, WDFY2, MRPS16, UBR5, ISG20L2, AIRIM, OSBPL1A, SOX2, MKRN2,
MDK, PRPF40A, YJU2, EIPR1, FIP1L1, ESCO1, PAK1IP1, C5orf15, HSP90B1, SLC17A7, IGLV6-57, RAB18, SH2D4A, USP15, ARL3, ALDH6A1, CLEC16A, DDX49, OGT, MUSK, DTD2, WBP1, ZNF652, ZCCHC8, HAUS2,
RPS15A, PPP4R3A, GOT2, ZNF607, ARRDC3, TRUB2, PCYT1A, NUP37, ESR2, ZNF852, SMIM13, EIF1B, EIF3K, PCNA, ATF7-NPFF, TRNAU1AP, GDAP2, RANBP6, SHPK, MBIP, PM20D2, KLHL1, TMEM165, CCDC167, PHB2,
ZNF75A, UBAP2, GPER1, TAF12, NAT10, CCNG2, AMD1, CAMKMT, DRC10, RCOR2, ZNF107, ZNF548, ECH1, DYNLT2B, SEC23B, STAT5B, GPR137, PML, NDUFS1, MITD1, TIGD3, ZNF461, BOD1L1, ILF2, PMM1,
ERMP1, GGCT, BUB1B, GDPD1, C18orf54, CNBP, RPL12, METTL3, TEAD4, CCDC191, SLC25A13, LMBRD2, SIL1, ZSWIM3, CFAP43, STOML3, TOB2, FAM151B, SZT2, SPIRE2, CCDC90B, STOML2, MIS18A, TRMT5, SMIM19,
IFITM5, HSP90AA1, ATAD5, FAM120A, C15orf40, PPP2R5A, FRMD5, EIF4B, LRRN3, GPN3, SKP2, PLCL1, WDR18, RPL38, STARD4, SLC35A5, ERBIN, EFHD1, FAABTP, ALG1, CEP70, LYRM7, FMC1, WDR47, ERVK3-1,
GTF3C1, TZMP1, ABHD12, SLC25A51, ZNF850, ZKSCAN8, FBRS, SREK1IP1, ZNF182, ACADSB, MPLKIP, BIRC6, ACBD5, USF1, YLPM1, PGM2L1, MPHOSPH10, PPP2R2B, PCDHB3, EIF2AK1, MBD1, USP22, CD34, ATPSCKMT, GAS1,
MCM8, PCBP4, MAPK9, CEP290, DDX11, PHLDB2, METAP1, MRPL30, ELAPOR1, UBFD1, XPNPEP3, C8orf44, TMEM116, IFI16, STMP1, MYO1E, LAMTOR4, RANBP10, UBE2D3, PANK2, RPL10A, DNM1L, ELOVL1, SCAF1, BPI,
SECISBP2L, IFI6, SUPT7L, UQCRH, ALAD, PRAF2, KAT14, PIGK, ZNF547, SLC39A11, CTDSPL2, RNF26, ZNF563, TRIAP1, SPATA4, RPLP2, DLEU1, GEMIN5, RNGTT, TRAIP, ZNF317, ZNF148, NUP205, CBR4, DNAJC21,
IP6K1, ZNF510, POLE3, NDUFA10, UTP6, BRSK1, RBM44, DIAPH1, RPL21, NKAP, SARAF, AZI2, TANGO6, NR2F6, NAA40, IKBIP, TNPO1, RGR, EXO1, BRI3, ZNF33A, ZBTB8B, AP3M1, ASH1L, MRPL18,
SRC, GTF3C3, RPL18A, FLAD1, TUBGCP3, FAM193B, ZFP30, C2orf81, FDPS, CSNK1A1, G3BP2, BPGM, ANO6, ISOC1, FRRS1, ATP13A1, NUDT2, MOB1A, SEL1L, ACY1, UBLCP1, ZMAT1, PPFIA2, FUT9, TSEN15,
PHF21A, MTMR9, IMPA2, C2orf76, INTS2, TRAPPC6A, S100A1, RSL24D1, UFD1, CYCS, AARSD1, SIRT2, THOC1, SLC7A6OS, KLC1, HTR5A, TMEM131, RRM2B, RAB42, MYCN, SHLD3, ABLIM2, MON1B, DAB1, PCNX4,
PAK4, CKS2, C2orf42, DNAJC1, KLHL42, XPO6, DCAKD, RALA, GRM3, CENPE, FBXO34, URGCP, TOMM70, CYTH3, ARHGAP18, PRDX5, EXOC6B, MORN5, MSANTD4, ADAM22, PDIA5, ZBED11, SPSB2, PPM1G, FASTKD3,
PRICKLE4, SNRPF, BLOC1S6, SLC25A4, CCDC127, FAM149A, UBE3D, EPCAM, TMA16, TSTD2, NOAZFP, TOX, SLC67A2, RPL37, NDUFAF6, UBE2S, ZNF397, NFATC2IP, POLR3E, PTRH2, WDR43, DSTYK, ACSBG2, EXD1, TBC1D8,
ASNSD1, IQCJ-SCHIP1, MRPS7, CCNI, CACTIN, WFDC3, SNX15, TIMMDC1, UNC13B, EFHB, MAP2K1, ORAI3, SNRPD2, ANKMY2, RAMP1, NUCB2, FAM32A, ANG, FAM8A1, RAP1A, DUSP10, MZT2B, MSC, ERO1B, FAM185A,
FBXO7, ZSCAN25, MARCHF7, FH, APPBP2, LGR4, TNC, SPIN2B, PPAN, MRPL19, FZD2, ETFB, TMOD3, TGFBRAP1, CAMK2D, RPS6KB2, SPTLC2, ADAMTS6, TMEM59, MACROD2, GABARAP, CALM1, LUC7L2, ANAPC10, NEURL4,
ZNF136, CDK5RAP1, FGD6, STK16, BRINP3, KRCC1, BRAT1, ARV1, HELB, IL23A, MIIP, ASB6, EPHA5, ZNF266, GNS, RAB5B, ZNF621, DLGAP1, ADSS2, KICS2, PRR16, SF1, NOA1, NRP1, ARL2BP,
STYXL1, HMGCS1, TMCO1, H4C1, RSRC2, KAZALD1, SP110, CAND1, DNAH6, KPTN, HACL2, IGF2BP3, BRINP2, SS18, ETFRF1, ALKBH3, OSBPL8, ACAD9, RPS16, MORN1, TOMM40, CFAP61, TCEANC, SPRYD3, UPK3A,
THRAP3, TPT1, SLC46A3, MTF1, L3MBTL1, GREM2, RRM1, EAPP, USP31, KIAA1328, BANF1, SLC33A1, NFIX, DENND1B, POLH, PTBP2, ME2, ZMAT4, ARL6, TENT5A, ERC1, APOC2, PPARD, TRIP4, SLC30A7,
CDKN2D, UNK, SULT6B1, PCNP, RND1, ZKSCAN2, SLF1, SPEM1, HMG20B, NDUFB4, GTSE1, DBF4, CDK12, RBM42, ENPP2, EIF2A, FGGY, KIF18B, SMARCD2, HSPE1, LCA5, MAZ, CORO1C, DTNA, POMT2,
GEMIN6, EXOSC9, FAM222A, ZCRB1, ARL16, TNRC6B, GTPBP1, SSR2, B4GALT5, ZSWIM7, FAM228B, ANKS1A, STARD6, ZBTB43, ZSCAN22, ARHGAP21, AXIN1, ENSA, CYP4V2, MRPL12, HIBCH, SUCLA2, PNMA8C, PSMB7, BBS1,
STN1, ITGB1BP1, BCL9, ZNF521, MAP4, MACROH2A1, NME7, PMEL, MKRN1, STX16-NPEPL1, ACKR2, MARCKS, HSD11B1L, TCF7L2, KCND2, SNRNP70, LRSAM1, H2AZ2, DBNDD2, SCO2, MAP2, PAGR1, CREB3L4, POMP, RLIM,
NAA16, BUB1, PSAP, ENTPD6, RAB27A, CNOT7, ATP5F1C, INTU, ZFAND4, SIRAL1, RNF169, PHYHIPL, SRSF1, PDF, PPP6R1, ELAVL2, TLE1, TRAF7, EMC6, RIMKLA, NBAS, C10orf143, STRADB, LRRC23, GPATCH8,
TMTC2, PDE6D, SFMBT2, CTIF, RBM45, ARMC3, OGA, WASF3, TMUB2, TWNK, ZNF234, ATG5, NCAPG, DIAPH3, TTC17, SGK3, ZIC5, BAG5, MR1, ALDH4A1, CACNA2D1, VEGFA, ZNF101, CNST, ZFP90,
HPS3, TNKS, TOMM20, FBXO11, NGEF, TCEANC2, ZSCAN32, DCTN2, ELP1, FBXO33, PRR11, KCTD16, EIF2AK3, PGP, PEX12, C22orf39, GDE1, PRR13, COQ7, PANK3, CHCHD3, MED13, TBX6, EIF4A3, XRCC3,
ZNF326, SF3B5, RARS2, AURKAIP1, INSIG2, ACAD10, C3orf62, ATP5F1D, SORT1, ULBP3, CAB39L, GMCL1, MED18, TMTC3, ATOSB, L3HYPDH, ZMYM4, STXBP3, DVL2, PSPC1, VWC2L, RAP2B, YEATS2, HOMER1, CALR3

Transcription factor: POU4F2 (POU class 4 homeobox 2)
